Cytochrome C oxidase-negative muscle fibers
Homo sapiens, Human Phenotype Ontology gene annotations

An abnormally reduced activity of the enzyme cytochrome C oxidase in muscle tissue.

Identifier: HP:0003688
Synonyms: Cytochrome c oxidase deficiency in skeletal muscle; Cytochrome C oxidase-negative muscle fibres; Decreased activity of cytochrome C oxidase in muscle tissue; Decreased skeletal muscle cytochrome c oxidase activity
Parent terms: is a Muscle abnormality related to mitochondrial dysfunction

Genes with this phenotype in their diseases (43):
- AARS2 (alanyl-tRNA synthetase 2, mitochondrial): combined oxidative phosphorylation defect type 8 (OMIM:614096, 1/2); leukoencephalopathy, progressive, with ovarian failure (OMIM:615889, 2/2)
- BRAT1 (BRCA1 associated ATM activator 1): neonatal-onset encephalopathy with rigidity and seizures (OMIM:614498, 1/2)
- COA3 (cytochrome c oxidase assembly factor 3): mitochondrial complex IV deficiency, nuclear type 14 (OMIM:619058, 1/1)
- COA8 (cytochrome c oxidase assembly factor 8): mitochondrial complex IV deficiency, nuclear type 17 (OMIM:619061)
- COX10 (cytochrome c oxidase assembly factor heme A:farnesyltransferase COX10): mitochondrial complex IV deficiency, nuclear type 1 (OMIM:220110, 15/15); mitochondrial complex IV deficiency, nuclear type 3 (OMIM:619046, 3/3)
- COX15 (cytochrome c oxidase assembly factor COX15): mitochondrial complex IV deficiency, nuclear type 1 (OMIM:220110, 15/15)
- COX18 (cytochrome c oxidase assembly factor COX18): mitochondrial complex IV deficiency nuclear type 25 (OMIM:621487, 1/1)
- COX6A2 (cytochrome c oxidase subunit 6A2): mitochondrial complex IV deficiency, nuclear type 18 (OMIM:619062, 2/2)
- COX6B1 (cytochrome c oxidase subunit 6B1): mitochondrial complex IV deficiency, nuclear type 7 (OMIM:619051, 1/1); mitochondrial complex IV deficiency, nuclear type 1 (OMIM:220110, 15/15)
- COXFA4 (cytochrome c oxidase associated subunit FA4): mitochondrial complex IV deficiency, nuclear type 21 (OMIM:619065, 1/1)
- DGUOK (deoxyguanosine kinase): autosomal recessive progressive external ophthalmoplegia with mitochondrial DNA deletions 4 (OMIM:617070, 6/6)
- ETHE1 (ETHE1 persulfide dioxygenase): ethylmalonic encephalopathy (OMIM:602473, 11/11)
- FASTKD2 (FASTK mitochondrial RNA regulator 2): mitochondrial complex IV deficiency, nuclear type 1 (OMIM:220110, 15/15)
- FASTKD5 (FASTK mitochondrial RNA regulator 5): (OMIM:621431, 1/2)
- FBXL4 (F-box and leucine rich repeat protein 4): mitochondrial DNA depletion syndrome 13 (OMIM:615471, 1/1)
- GTPBP3 (GTP binding protein 3, mitochondrial): combined oxidative phosphorylation defect type 23 (OMIM:616198, 4/4)
- GUK1 (guanylate kinase 1): mitochondrial DNA depletion syndrome-21 (OMIM:621071, 4/4)
- LRPPRC (leucine rich pentatricopeptide repeat containing): Congenital lactic acidosis, Saguenay-Lac-Saint-Jean type (ORPHA:70472, frequent)
- MIEF2 (mitochondrial elongation factor 2): combined oxidative phosphorylation deficiency 49 (OMIM:619024, 1/1)
- MRPL44 (mitochondrial ribosomal protein L44): infantile hypertrophic cardiomyopathy due to MRPL44 deficiency (OMIM:615395, 1/2)
- MT-TE (mitochondrially encoded tRNA glutamic acid): Mitochondrial myopathy with reversible cytochrome C oxidase deficiency (ORPHA:254864, very frequent)
- MT-TN (mitochondrially encoded tRNA asparagine): mitochondrial complex IV deficiency, nuclear type 1 (OMIM:220110, 15/15)
- MT-TS1 (mitochondrially encoded tRNA serine 1 (UCN)): mitochondrial complex IV deficiency, nuclear type 1 (OMIM:220110, 15/15)
- POLG (DNA polymerase gamma, catalytic subunit): Autosomal dominant progressive external ophthalmoplegia (ORPHA:254892, frequent); mitochondrial DNA depletion syndrome 1 (OMIM:603041); progressive external ophthalmoplegia with mitochondrial DNA deletions, autosomal recessive 1 (OMIM:258450, 1/1); 4 more
- POLG2 (DNA polymerase gamma 2, accessory subunit): Autosomal dominant progressive external ophthalmoplegia (ORPHA:254892, frequent); progressive external ophthalmoplegia with mitochondrial DNA deletions, autosomal dominant 4 (OMIM:610131, 1/1)
- PUS1 (pseudouridine synthase 1): myopathy, lactic acidosis, and sideroblastic anemia 1 (OMIM:600462, 1/1)
- RNASEH1 (ribonuclease H1): progressive external ophthalmoplegia with mitochondrial DNA deletions, autosomal recessive 2 (OMIM:616479, 3/4)
- RRM1 (ribonucleotide reductase catalytic subunit M1): progressive external ophthalmoplegia with mitochondrial dna deletions, autosomal recessive 6 (OMIM:620647, 3/4); Autosomal recessive progressive external ophthalmoplegia (ORPHA:254886, frequent)
- RRM2B (ribonucleotide reductase regulatory TP53 inducible subunit M2B): Autosomal dominant progressive external ophthalmoplegia (ORPHA:254892, frequent)
- SCO1 (synthesis of cytochrome C oxidase 1): mitochondrial complex IV deficiency, nuclear type 1 (OMIM:220110, 15/15)
- SCO2 (synthesis of cytochrome C oxidase 2): cardioencephalomyopathy, fatal infantile, due to cytochrome c oxidase deficiency 1 (OMIM:604377, 9/9); mitochondrial complex IV deficiency, nuclear type 1 (OMIM:220110, 15/15)
- SLC25A4 (solute carrier family 25 member 4): Autosomal dominant progressive external ophthalmoplegia (ORPHA:254892, frequent); progressive external ophthalmoplegia with mitochondrial DNA deletions, autosomal dominant 2 (OMIM:609283); mitochondrial DNA depletion syndrome 12B (cardiomyopathic type), autosomal recessive (OMIM:615418, 1/1)
- SLC25A42 (solute carrier family 25 member 42): metabolic crises, recurrent, with variable encephalomyopathic features and neurologic regression (OMIM:618416, 1/1)
- SURF1 (SURF1 cytochrome c oxidase assembly factor): mitochondrial complex IV deficiency, nuclear type 1 (OMIM:220110, 15/15)
- TACO1 (translational activator of cytochrome c oxidase I): mitochondrial complex IV deficiency, nuclear type 8 (OMIM:619052, 1/1); mitochondrial complex IV deficiency, nuclear type 1 (OMIM:220110, 15/15)
- TK2 (thymidine kinase 2): Autosomal recessive progressive external ophthalmoplegia (ORPHA:254886, frequent); autosomal recessive progressive external ophthalmoplegia with mitochondrial DNA deletions 3 (OMIM:617069, 2/2)
- TOP3A (DNA topoisomerase III alpha): Autosomal recessive progressive external ophthalmoplegia (ORPHA:254886, frequent)
- TRMT10C (tRNA methyltransferase 10C, mitochondrial RNase P subunit): combined oxidative phosphorylation defect type 30 (OMIM:616974, 1/1)
- TRMT5 (tRNA methyltransferase 5): combined oxidative phosphorylation defect type 26 (OMIM:616539, 1/2)
- TRMU (tRNA mitochondrial 2-thiouridylase): Mitochondrial myopathy with reversible cytochrome C oxidase deficiency (ORPHA:254864, very frequent)
- TWNK (twinkle mtDNA helicase): Autosomal dominant progressive external ophthalmoplegia (ORPHA:254892, frequent); progressive external ophthalmoplegia with mitochondrial DNA deletions, autosomal dominant 3 (OMIM:609286); sensory ataxic neuropathy, dysarthria, and ophthalmoparesis (OMIM:607459, 3/7)
- TYMP (thymidine phosphorylase): mitochondrial DNA depletion syndrome 1 (OMIM:603041)
- YARS2 (tyrosyl-tRNA synthetase 2): myopathy, lactic acidosis, and sideroblastic anemia 2 (OMIM:613561, 1/1)

Genes in whose patients this phenotype was looked for and not seen (1):
- OPA1 (OPA1 mitochondrial dynamin like GTPase): mitochondrial DNA depletion syndrome 14 (OMIM:621481, 0/1)
